Organism: Gallus gallus
Source: Gene Ontology annotations
Aspect: biological process
Evidence codes: IEA electronic annotation

Genes annotated directly (2):
- DAB2IP (DAB2 interacting protein): involved in, IEA
- FOXO4 (forkhead box O4): involved in, IEA

GO term: negative regulation of G0 to G1 transition
A cell cycle process that stops, prevents, or reduces the rate or extent of the transition from the G0 quiescent state to the G1 phase.
Identifier: GO:0070317
Synonyms: maintenance of cell cycle quiescence; maintenance of cell quiescence; maintenance of G0 arrest; maintenance of G0 phase
Parent terms: is a negative regulation of cell cycle process; is a regulation of G0 to G1 transition
Regulates: negatively regulates G0 to G1 transition
